# Pancreatic Endocrine Carcinoma

Organism: Homo sapiens
Source: DisGeNET, all sources
Class: Neoplastic Process

Score 0.3 or more (3):
MEN1 ATRX DAXX

Score below 0.1, mostly text-mined (26):
- CEACAM5 (CEA cell adhesion molecule 5)
- ELK3 (ETS transcription factor ELK3)
- EPHB1 (EPH receptor B1)
- SLC6A2 (solute carrier family 6 member 2)
- TP53 (tumor protein p53)
- CDKN1B (cyclin dependent kinase inhibitor 1B)
- CEACAM3 (CEA cell adhesion molecule 3)
- CEACAM7 (CEA cell adhesion molecule 7)
- GNA12 (G protein subunit alpha 12)
- GRN (granulin precursor)
- MYCN (MYCN proto-oncogene, bHLH transcription factor)
- POMC (proopiomelanocortin)
- PSG2 (pregnancy specific beta-1-glycoprotein 2)
- TFE3 (transcription factor binding to IGHM enhancer 3)
- TSC2 (TSC complex subunit 2)
- TTR (transthyretin)
- UQCRFS1 (ubiquinol-cytochrome c reductase, Rieske iron-sulfur polypeptide 1)
- VEGFA (vascular endothelial growth factor A)
- CXCR4 (C-X-C motif chemokine receptor 4)
- RIPK1 (receptor interacting serine/threonine kinase 1)
- SEMA4D (semaphorin 4D)
- CIB1 (calcium and integrin binding 1)
- RALBP1 (ralA binding protein 1)
- CHPT1 (choline phosphotransferase 1)
- DHDDS (dehydrodolichyl diphosphate synthase subunit)
- MUC16 (mucin 16, cell surface associated)

UMLS: C1328479
